Phenotype: lethal - all die before end of pupal stage (part 1 of 2)
Species: Drosophila melanogaster
Database: FlyBase phenotype annotations (phenotypic class, or the anatomical structure affected)
Description: A phenotype of a population that is the death of all animals in that population at some stage or stages before the end of the pupal stage.
Identifier: FBcv:0002027
Parent terms: is a lethal - all die before end of P-stage
Child terms with annotated genes: lethal - all die before end of prepupal stage (2229); lethal - all die during pupal stage (26)
Aspect: phenotypic class
Further genes annotated only to more specific terms: 2018

Genes whose perturbation gives this phenotype (526):
- 3R-C: 3R-C<3R-11> (recessive) PMID:9136017
- ab: ab<60M> (recessive) PMID:7498790; ab<G9> (recessive) PMID:7498790
- abg: abg<D13> (recessive) PMID:1551578; abg<S12> (recessive) PMID:1551578
- Abl: Abl<3> PMID:28305958; Abl<1> (recessive) PMID:2502313; Abl<2> (recessive) PMID:2502313; 1 more
- Actn: Actn<G0100>
- Ada2b: Ada2b<2> (recessive) PMID:15340070; Ada2b<1> (recessive) PMID:15340070; Ada2b<d842> PMID:19740772
- Ada3: Ada3<Δ6> PMID:17967867; Ada3<2> PMID:17967867; Ada3<1> PMID:17967867; 2 more
- ado: adolescent<3B> (recessive) PMID:1551578
- ais: ais<167> PMID:35628496
- Alg3: Alg3<tid2> (somatic clone) PMID:29870719; Alg3<tid1> (somatic clone) PMID:29870719; Alg3<tid4> (recessive)
- Ankle2: Ankle2<A> (temperature conditional) PMID:31735666
- Antp: Antp<23> (recessive) PMID:2879223
- AP-2alpha: AP-2α<06694> (recessive) PMID:9205135; AP-2α<06694> (recessive) PMID:9118220
- ari-1: ari-1<4822> (recessive) PMID:10880484; ari-1<1199> (recessive) PMID:10880484; ari-1<B> (recessive) PMID:29689197; 3 more
- ari-2: ari-2<07768> PMID:16880123
- Arl8: Arl8<e00336> PMID:30115618
- arm: arm<F1α> (recessive) PMID:12636921; arm<8> PMID:1879348; arm<8> (heat sensitive) PMID:2261639
- Art1: Art1<50> (recessive) PMID:18468516
- ash1: ash1<21> (recessive) PMID:8725238; ash1<10> (recessive) PMID:8725238
- ash2: ash2<11> (recessive, heat sensitive) PMID:8889525; ash2<8> (recessive, heat sensitive) PMID:8889525; ash2<16> (recessive) PMID:8889525; 9 more
- Atg1: Atg1<25> PMID:19144852; Atg1<Δ3D> (recessive); Atg1<EP3009> (recessive); 3 more
- Atg13: Atg13<Δ74> (recessive) PMID:19225150; Atg13<Δ81> (recessive) PMID:19225150; Atg13<unspecified> (recessive) PMID:19225150
- Atg6: Atg6<00096> (recessive)
- Atg8a: Atg8a<MI13726-TG4.0> PMID:33249988
- atl: atl<2> (recessive) PMID:19341724
- auk: auk<unspecified> (recessive) PMID:9136017; auk<2R-4> (recessive) PMID:9136017
- aurA: aurA<87Ac-3> (recessive) PMID:7720077; aurA<8839> PMID:17182871; aurA<14641> PMID:17182871; 8 more
- awd: awd<b3> (recessive) PMID:2849580; awd<KRm3> (recessive) PMID:7559441; awd<KRm1> (recessive) PMID:7559441; 10 more
- Awh: Awh<4> (recessive) PMID:8582291; Awh<63Ea-1> (recessive) PMID:1916243; Awh<63Ea-E12> (recessive) PMID:7789770; 1 more
- Axn: Axn<127> PMID:24809668
- B4: B4<k01405> (recessive) PMID:9491068
- ball: ball<E107> PMID:16301329
- Bap170: Bap170<Δ115> (recessive) PMID:18573871; Bap170<Δ135> (recessive) PMID:18573871
- ben: ben<1> (recessive) PMID:8320599; ben<P2> (recessive) PMID:8320599
- BG00197: BG00197<BG00197> PMID:24931409
- BG02222: BG02222<BG02222> PMID:24931409
- bi: bi<D2> PMID:1741374; bi<D4> (recessive) PMID:8492800; bi<D4> (recessive) PMID:29726930; 9 more
- blis: blis<2L-31> (recessive) PMID:9136017
- boca: boca<1> (recessive) PMID:12581524
- bora: bora<18> (recessive) PMID:16890155; bora<15> (recessive) PMID:16890155
- Bpt: Bpt<4> (recessive) PMID:1577196
- br: br<rbp-5> (recessive) PMID:7734390; br<rbp-5> (recessive) PMID:7720567; br<rbp-5> (recessive) PMID:8076529; 17 more
- brc: brc<6>; brc<6> (recessive) PMID:2503417
- brk: brk<XA> (recessive) PMID:10052457
- brn: brn<l.6P6> PMID:12130631
- BRWD3: BRWD3<PX2> (recessive) PMID:25666827
- bs: bs<ex84> (recessive) PMID:8625824
- bsf: bsf<SH1181> PMID:26176594
- bun: bun<k09036> (recessive) PMID:7789767
- bur: bur<e10> (recessive) PMID:16322525
- C1GalTA: C1GalTA<30.1> (recessive) PMID:18985719
- caboose: caboose<fg> (recessive) PMID:11342381
- CadN: CadN<Δ18A> PMID:16123134
- Caf1-105: Caf1-105<36> PMID:23942516
- Cam: Cam<352> PMID:14668380; Cam<7> (recessive) PMID:9409836
- Cand1: Cand1<16> PMID:20691177
- cass: cass<2L-5> (recessive) PMID:9136017; cass<unspecified> (recessive) PMID:9136017
- Cdk1: Cdk1<E1-4> (recessive) PMID:8405984; Cdk1<E10> (recessive) PMID:8405984; Cdk1<E1-24> (recessive) PMID:8405984; 5 more
- Cdk8: Cdk8<H2480> PMID:33053834
- CG31145: CG31145<BG00449> PMID:24931409
- chb: chb<P4> (recessive) PMID:10899121
- Chc: Chc<4> PMID:18762582
- Chchd3: Chchd3<S035313> (recessive) PMID:9409831
- chm: chm<14> (recessive) PMID:16391236; chm<221> (recessive) PMID:12007422; chm<14> (recessive) PMID:12007422
- Cka: Cka<s1883> (recessive); Cka<05836> (recessive)
- cnk: cnk<k16314> (recessive) PMID:9491068; cnk<sag13L> (recessive) PMID:9927462; cnk<sag32-3> (recessive) PMID:9927462
- coro: coro<ex2> (recessive) PMID:15090595; coro<ex3> (recessive) PMID:15090595; coro<ex4> (recessive) PMID:15090595; 3 more
- cos: cos<7> PMID:8307322
- costakink: costakink<33> (recessive) PMID:2499512
- Cp190: Cp190<ΔM.Ubi-p63E> (recessive) PMID:14996941
- crb (crumbs): crb<S010409> (recessive)
- crc: crc<1> (recessive)
- crm (cramped): crm<sa> (recessive) PMID:5713611; crm<sa2> (recessive) PMID:5713611
- crol: crol<04418> (recessive) PMID:9521911
- crq: crq<KG01679> PMID:15907156
- Csk: Csk<j1D8> (recessive) PMID:18061561; Csk<j1D8> (recessive) PMID:15254235
- CSN5 (COP9 signalosome subunit 5): CSN5<quo-1> (recessive) PMID:11779478; CSN5<quo-2> (recessive) PMID:11779478; CSN5<quo-3> (recessive) PMID:11779478
- csw: csw<7> PMID:1638629; csw<6> PMID:1638629; csw<G0170>; 6 more
- CtBP: CtBP<03463> (recessive) PMID:9335599
- CTCF: CTCF<KO> (maternal effect) PMID:30021792
- ctp: ctp<G0371> PMID:20080745; ctp<e73> (recessive) PMID:8898210; ctp<e55> (recessive) PMID:8898210
- Cul1: Cul1<k01207> PMID:16880123
- CycC: CycC<Y5> (recessive) PMID:17290221
- Cyp18a1: Cyp18a1<1> PMID:21145504
- Cyp303a1 (Cytochrome P450 303a1): Cyp303a1<AS96> PMID:31422152
- Cyp4g1: Cyp4g1<Δ14-9> (recessive) PMID:17136098; Cyp4g1<Δ4> (recessive) PMID:17136098
- Dark: Dark<L46> (recessive) PMID:16645639; Dark<82> PMID:16540507; Dark<B15> (recessive) PMID:16645639; 37 more
- daw: daw<3> PMID:17119022; daw<4> PMID:17119022; daw<Δ2> PMID:17119022
- db: db<L17> (male) PMID:2118870; db<e25> (male) PMID:2118870; db<1> (male, recessive); 1 more
- dco: dco<j3B9> PMID:19339815; dco<S091510> (recessive) PMID:9409831; dco<j3B9> (recessive) PMID:9674431; 2 more
- Dcp-1: Dcp-1<ΔN.GMR> PMID:19737742
- DCP1: DCP1<442P> (recessive) PMID:16678775
- DCP2: DCP2<tb> (recessive); DCP2<BG01766> PMID:24931409
- Ddc: Ddc<ts2> (recessive, heat sensitive) PMID:2989656
- Deaf1: Deaf1<unspecified> (recessive) PMID:12112874
- Dhc64C: Dhc64C<6-10> PMID:12686593
- dia: dia<2> (recessive) PMID:7821209; dia<3> (recessive) PMID:7821209
- Diap1: Diap1<RNAi.hs> (heat sensitive) PMID:15150408; Diap1<4> PMID:16880123
- dlg1: dlg1<5> (recessive) PMID:2471660; dlg1<14> (recessive) PMID:7946331; dlg1<12> (recessive) PMID:8987744; 8 more
- dlt: dlt<dre1> (recessive) PMID:10102271; dlt<A1> PMID:14667407; dlt<O2> PMID:14667407; 1 more
- dock: dock<13421> (recessive) PMID:8646773; dock<04723> (recessive) PMID:8646773; dock<3> (recessive) PMID:8646773
- dom: dom<k08108>; dom<13> (recessive) PMID:11262242; dom<3> (recessive) PMID:11262242; 6 more
- dor: dor<1> (heat sensitive)
- Dp: Dp<a4> (recessive) PMID:9271122; Dp<a1> (recessive) PMID:9271122; Dp<a2> (recessive) PMID:9271122; 1 more
- dpa: dpa<1> (recessive) PMID:7489728
- dpp: dpp<d2> (recessive) PMID:6804094; dpp<d13> PMID:2120113; dpp<d29> PMID:2120113; 12 more
- dre4: dre4<e55ts> (heat sensitive) PMID:8524239
- Drice: Drice<Δ1> PMID:16887831
- drk: drk<k13809> (recessive) PMID:9491068
- drl: drl<P456> (partially, recessive) PMID:10359803
- Dronc: Dronc<KO> PMID:33135280; Dronc<unspecified> (recessive) PMID:15800001; Dronc<I29> (partially) PMID:16362035; 2 more
- e(y)3: e(y)3<G0084>; e(y)3<G0266>; e(y)3<G0283>
- Eaat1: Eaat1<hypo> PMID:31318331
- Eb1: Eb1<42S11> (recessive) PMID:15454540
- ed: ed<k01102> (recessive) PMID:11171342; ed<lF20> (recessive) PMID:11171342; ed<slA12> (recessive) PMID:11171342; 1 more
- eEF1gamma: eEF1γ<A28> (recessive) PMID:19841092
- efe: efe<79> (partially, recessive) PMID:9283598; efe<11> (partially, recessive) PMID:9283598; efe<89> (partially, recessive) PMID:9283598; 1 more
- eff: eff<Δ112> (recessive) PMID:9106658
- eg (eagle): eg<T6> (recessive) PMID:9425141; eg<P289> (recessive) PMID:9425141
- Egfr: Egfr<top-ED16> (recessive) PMID:8070664; Egfr<top-EB> (recessive) PMID:2515109; Egfr<top-EC20> (recessive) PMID:2515109; 3 more
- egg: egg<10.1a> (recessive) PMID:17500594
- egh: egh<6> (recessive) PMID:4631596; egh<25> (recessive) PMID:9012507; egh<3> (recessive) PMID:9012507; 10 more
- Elp3 (Elongator complex protein 3): Elp3<Ex1> PMID:21288872
- en (engrailed): en<enHSP2.-250bp> PMID:19675130
- EndoA: EndoA<EP464> (recessive) PMID:11955450
- Eps-15: Eps-15<EP2513> PMID:15798180
- esg: esg<P1> (recessive) PMID:8375329
- Etf-QO: Etf-QO<37> PMID:8056304
- ey: ey<D> PMID:19484263; ey<J5.71> PMID:19484263; ey<l3> (recessive) PMID:5569209; 6 more
- eyg: eyg<M3-12> (recessive) PMID:12756177
- Fas2: Fas2<G0480>; Fas2<G0032>
- FASN2: FASN2<k05816> PMID:24393626
- fbl: fbl<2> (recessive) PMID:11238410; fbl<3> (recessive) PMID:11238410; fbl<1> PMID:20493851; 1 more
- feo: feo<14>; feo<EA86> (recessive) PMID:2499512; feo<9> (recessive)
- fliG: fliG<4> (cold sensitive); fliG<2> (cold sensitive); fliG<1> (cold sensitive); 1 more
- fliI: fliI<22> (recessive) PMID:2499512
- flw (flapwing): flw<XE55A> PMID:23936219; flw<XE55C> PMID:23936219; flw<XE55D> PMID:23936219; 1 more
- fon: fon<Δ17A> (recessive) PMID:22885376; fon<Δ24A> (recessive) PMID:22885376; fon<MB11923> (recessive) PMID:22885376
- for: for<lsR92> (recessive) PMID:2509284; for<lsR172> (recessive) PMID:2509284; for<lsR184> (recessive) PMID:2509284
- fs(1)h: fs(1)h<1> (heat sensitive) PMID:3007240; fs(1)h<2> (heat sensitive) PMID:3007240; fs(1)h<6> (heat sensitive) PMID:3007240
- ft: ft<5> (recessive) PMID:3417051; ft<14> (recessive) PMID:3417051; ft<17> (recessive) PMID:3417051; 14 more
- ftz-f1 (ftz transcription factor 1): ftz-f1<ex17> (recessive)
- fu: fu<40> PMID:28305630; fu<BS> PMID:8846897; fu<mH63> PMID:28305630; 2 more
- fwe: fwe<DB25> PMID:19737521
- gfzf: gfzf<1> PMID:3095179; gfzf<3> PMID:3095179; gfzf<2> PMID:3095179
- gig: gig<192> (somatic clone) PMID:15843412
- GlcAT-P (Glucuronyltransferase P): GlcAT-P<1> PMID:22132223; GlcAT-P<brv1> PMID:22132223; GlcAT-P<brv3> PMID:22132223; 1 more
- glu: glu<k06821a> (recessive) PMID:11267866
- Grip91: Grip91<G0122>; Grip91<2> (recessive) PMID:11124805
- gro (groucho): gro<E107> (recessive) PMID:8565827
- hby: hby<fg> (recessive) PMID:11342381
- hd: hd<Ff> (recessive); hd<Ff>
- HDAC1: HDAC1<X5> PMID:18454196
- HDAC3: HDAC3<N> PMID:18454196
- heca (headcase): heca<43> (recessive) PMID:8575315; heca<Fus-6-20> (recessive) PMID:9531534; heca<97> (recessive) PMID:8575315; 5 more
- hep: hep<r75> (recessive) PMID:10556069; hep<r75> PMID:15766749; hep<699> (recessive) PMID:16888342; 1 more
- hfw: hfw<7>
- hh: hh<Mrt> (recessive) PMID:7867491
- Hip14: Hip14<1> (recessive) PMID:18158335
- Hipk: Hipk<BG00855> (recessive) PMID:19013449; Hipk<3> (recessive) PMID:19013449; Hipk<2> (recessive) PMID:19013449
- how: how<r17> (recessive) PMID:9118803
- Hph: Hph<9> PMID:16179946
- Hr38: Hr38<56> (recessive) PMID:9649534; Hr38<g36> (recessive)
- Hrs: Hrs<D28> PMID:22160599
- Hsc70-4: Hsc70-4<03550> (recessive) PMID:9335599; Hsc70-4<Δ19> (recessive) PMID:11395008
- Hsp110: Hsp110<1> (recessive)
- Hsp83: Hsp83<6-55> PMID:24086162
- hyd: hyd<35> PMID:7958417; hyd<37> (heat sensitive) PMID:7958417; hyd<34> (recessive) PMID:7958417
- ida: ida<unspecified> (recessive) PMID:7789770
- intro: intro<13> (recessive) PMID:2499511; intro<3> (recessive) PMID:2499511; intro<15> (recessive); 1 more
- Inx2: Inx2<G0035>
- Itpr: Itpr<05616> (recessive) PMID:9273145; Itpr<05616> (recessive) PMID:11333238
- Jarid2: Jarid2<e03131> (recessive) PMID:17970746
- jub: jub<54> PMID:30006462
- Kap3 (Kinesin associated protein 3): Kap3<KP2> (recessive) PMID:14521834; Kap3<V6> (recessive) PMID:14521834; Kap3<V5> (recessive) PMID:14521834; 1 more
- Kdm5: Kdm5<k06801> (recessive) PMID:21124823
- ken: ken<1>
- kkv: kkv<unspecified> (recessive, somatic clone) PMID:15747378
- Klc: Klc<59A> (recessive) PMID:9548722
- Klp61F: Klp61F<07012> (recessive) PMID:19800237
- l(1)10Ba: l(1)10Ba<1>
- l(1)10Bh: l(1)10Bh<1>
- l(1)11Ec: l(1)11Ec<1> (recessive) PMID:2499512
- l(1)16Fl: l(1)16Fl<3014> (recessive) PMID:2116353
- l(1)17Aa: l(1)17Aa<9130> (recessive) PMID:1551578
- l(1)1Bb: l(1)1Bb<19> (recessive) PMID:2499512
- l(1)1Bh: l(1)1Bh<8>; l(1)1Bh<8> (recessive) PMID:2503417; l(1)1Bh<5> (recessive) PMID:2503417
- l(1)1Ca: l(1)1Ca<5> (recessive) PMID:2503417; l(1)1Ca<5>
- l(1)2Bl: l(1)2Bl<2> (recessive) PMID:2499512
- l(1)2Ea: l(1)2Ea<5> PMID:6479445
- l(1)3Ec: l(1)3Ec<3> (recessive) PMID:2499512
- l(1)6Df: l(1)6Df<2> (recessive) PMID:2499512
- l(1)6Dg: l(1)6Dg<1> (recessive) PMID:2499512; l(1)6Dg<1> (maternal effect) PMID:6479445
- l(1)6Eb: l(1)6Eb<2> (recessive) PMID:2499512
- l(1)air12: l(1)air12<1> (recessive) PMID:1907895
- l(1)air15: l(1)air15<1> (recessive) PMID:1907895
- l(1)air2: l(1)air2<1> (recessive) PMID:1907895
- l(1)dd10: l(1)dd10<1> (recessive) PMID:2499512
- l(1)dd3: l(1)dd3<1> (recessive) PMID:2499512; l(1)dd3<1>
- l(1)dh2 (lethal (1) discs heterogeneous 2): l(1)dh2<1> (recessive) PMID:2499512
- l(1)ds9: l(1)ds9<1> (recessive) PMID:2499512
- l(1)G0046: l(1)G0046<G0046>
- l(1)G0135: l(1)G0135<G0135>
- l(1)G0166: l(1)G0166<G0166>
- l(1)G0178: l(1)G0178<G0178>
- l(1)G0179: l(1)G0179<G0179>
- l(1)G0268: l(1)G0268<G0268>
- l(1)G0384: l(1)G0384<G0384>
- l(1)G0451: l(1)G0451<G0451>
- l(1)G0452: l(1)G0452<G0452>
- l(1)TK101: l(1)TK101<1> (recessive) PMID:1516819
- l(1)TK103: l(1)TK103<1> (recessive) PMID:1516819
- l(1)TK111: l(1)TK111<1> (recessive) PMID:1516819
- l(1)TK127: l(1)TK127<1> (recessive) PMID:1516819
- l(1)TK136: l(1)TK136<1> (recessive) PMID:1516819
- l(1)TK218: l(1)TK218<1> (recessive) PMID:1516819
- l(1)TK228: l(1)TK228<1> (recessive) PMID:1516819
- l(1)TK234: l(1)TK234<1> (recessive) PMID:1516819
- l(1)TK243: l(1)TK243<1> (recessive) PMID:1516819
- l(1)TK309: l(1)TK309<1> (recessive) PMID:1516819
- l(2)23AB2: l(2)23AB2<T21> PMID:8001779; l(2)23AB2<T29> PMID:8001779; l(2)23AB2<D27> PMID:8001779; 1 more
- l(2)40Fa: l(2)40Fa<2> (dominant) PMID:2111264; l(2)40Fa<2> (recessive) PMID:823073; l(2)40Fa<1> (recessive) PMID:823073
- l(2)44Dc: l(2)44Dc<1> PMID:10732682
- l(2)C43: l(2)C43<C43> (recessive) PMID:9409836
- l(2)DTS4: l(2)DTS4<1> (dominant, heat sensitive)
- l(2)gd1: l(2)gd1<1>; l(2)gd1<1> (recessive) PMID:4994924
- l(2)gl: l(2)gl<4> (recessive)
- l(2)hst: l(2)hst<1> (recessive)
- l(2)k04301a: l(2)k04301a<k04301a> PMID:8224829
- l(2)k07822 (lethal (2) k07822): l(2)k07822<k07822> (recessive) PMID:9491068
- l(2)k08407: l(2)k08407<k08407> (recessive) PMID:9491068
- l(2)k10210: l(2)k10210<k10210> (recessive) PMID:12902403
- l(2)k11512: l(2)k11512<k11512> PMID:8224829
- l(2)k11560: l(2)k11560<k11560> (recessive) PMID:9491068
- l(2)mbn: l(2)mbn<1>
- l(2)talc: l(2)talc<k10622> PMID:8224829
- l(3)3450-C: l(3)3450-C<C6> (recessive)
- l(3)3450-E: l(3)3450-E<F3> (recessive)
- l(3)3450-P: l(3)3450-P<O5> (recessive)
- l(3)67BDa: l(3)67BDa<14> PMID:3136051; l(3)67BDa<18> PMID:3136051; l(3)67BDa<2> PMID:3136051; 7 more
- l(3)68Ac: l(3)68Ac<1> (recessive) PMID:3082712
- l(3)68Ae: l(3)68Ae<1> (recessive) PMID:3082712
- l(3)68Ba: l(3)68Ba<1> (recessive) PMID:3082712
- l(3)68Bc (lethal (3) 68Bc): l(3)68Bc<1> (recessive) PMID:3082712
- l(3)71DEd: l(3)71DEd<E59> (recessive)
- l(3)71EFa: l(3)71EFa<E42> (recessive); l(3)71EFa<E51> (recessive)
- l(3)77ABf: l(3)77ABf<N1> (recessive) PMID:10581285; l(3)77ABf<X6> (recessive) PMID:10581285; l(3)77ABf<K6> (recessive) PMID:10581285; 1 more
- l(3)77CDi: l(3)77CDi<N2> (recessive) PMID:10581285; l(3)77CDi<N3> (recessive) PMID:10581285
- l(3)80Fg: l(3)80Fg<10> (heat sensitive) PMID:17246481
- l(3)82Da: l(3)82Da<T21> (recessive)
- l(3)82Eb: l(3)82Eb<T10> (recessive, heat sensitive)
- l(3)82EFb: l(3)82EFb<T19> (recessive)
- l(3)82Fg: l(3)82Fg<1>; l(3)82Fg<1> (recessive)
- l(3)84Cb: l(3)84Cb<2> PMID:3095179; l(3)84Cb<1> PMID:3095179; l(3)84Cb<3> PMID:3095179
- l(3)87Bf: l(3)87Bf<S141803b> (recessive) PMID:9409831
- l(3)87Cb: l(3)87Cb<5> (recessive) PMID:17248986; l(3)87Cb<2> (recessive) PMID:17248986
- l(3)DTS6: l(3)DTS6<1> (dominant, heat sensitive) PMID:4349421
- l(3)gl: l(3)gl<1>
- l(3)mbn: l(3)mbn<1>
- l(3)R15: l(3)R15<1> (recessive) PMID:825718
- l(3)S000107: l(3)S000107<S019418> (recessive); l(3)S000107<S025132> (recessive)
- l(3)S001917: l(3)S001917<S001917> (recessive) PMID:9409831
- l(3)S005343 (lethal (3) S005343): l(3)S005343<S005343> (recessive) PMID:9409831
- l(3)S007934: l(3)S007934<S036302> (recessive) PMID:9409831
- l(3)S008702: l(3)S008702<S068002> (recessive); l(3)S008702<S100409> (recessive); l(3)S008702<S068002> (recessive) PMID:9409831
- l(3)S014917b: l(3)S014917b<S014917b> (recessive) PMID:9409831
- l(3)S019203: l(3)S019203<S028108> (recessive) PMID:9409831; l(3)S019203<S001906b> (recessive) PMID:9409831; l(3)S019203<S100303> (recessive) PMID:9409831
- l(3)S023549: l(3)S023549<S023549> (recessive) PMID:9409831
- l(3)S023809: l(3)S023809<S023809> (recessive)
- l(3)S023825: l(3)S023825<S023825> (recessive) PMID:9409831; l(3)S023825<S030004> (recessive); l(3)S023825<S042824> (recessive); 3 more
